Gene list: ldlrap1
Organism: Homo sapiens
Source: Harmonizome dataset GeneRIF Biological Term Annotations
Set type: biological term
Association: gene-biological term associations from literature-supported statements describing functions of genes
Measurement: association by literature curation
low density lipoprotein receptor adaptor protein 1. The protein encoded by this gene is a cytosolic protein which contains a phosphotyrosine binding (PTD) domain. The PTD domain has been found to interact with the cytoplasmic tail of the LDL receptor. Mutations in this gene lead to LDL receptor malfunction and cause the disorder autosomal recessive hypercholesterolaemia. [provided by RefSeq, Jul 2008] (NCBI Entrez Gene Database, 26119)

Genes (2):
LDLR, LDLRAP1
